# non-membrane-bounded organelle assembly

Organism: Homo sapiens
Source: Harmonizome dataset GO Biological Process Annotations 2023
Set type: biological process
Association: gene-biological process associations from curated gene annotations
Measurement: association by literature curation

Genes (136):
- ANLN (anillin, actin binding protein)
- ASB2 (ankyrin repeat and SOCS box containing 2)
- ATXN2 (ataxin 2)
- ATXN2L (ataxin 2 like)
- AUP1 (AUP1 lipid droplet regulating VLDL assembly factor)
- BICD1 (BICD cargo adaptor 1)
- BIN2 (bridging integrator 2)
- BSCL2 (BSCL2 lipid droplet biogenesis associated, seipin)
- C9orf72 (C9orf72-SMCR8 complex subunit)
- CAPN3 (calpain 3)
- CAPRIN1 (cell cycle associated protein 1)
- CCDC61 (coiled-coil domain containing 61)
- CDS1 (CDP-diacylglycerol synthase 1)
- CDS2 (CDP-diacylglycerol synthase 2)
- CENPA (centromere protein A)
- CENPC (centromere protein C)
- CENPE (centromere protein E)
- CENPF (centromere protein F)
- CENPT (centromere protein T)
- CENPW (centromere protein W)
- CEP63 (centrosomal protein 63)
- CIRBP (cold inducible RNA binding protein)
- CSDE1 (cold shock domain containing E1)
- CSNK1D (casein kinase 1 delta)
- DAZAP2 (DAZ associated protein 2)
- DBNL (drebrin like)
- DDX3X (DEAD-box helicase 3 X-linked)
- DDX6 (DEAD-box helicase 6)
- DHX29 (DExH-box helicase 29)
- DHX37 (DEAH-box helicase 37)
- DLGAP5 (DLG associated protein 5)
- DYNC1H1 (dynein cytoplasmic 1 heavy chain 1)
- E2F4 (E2F transcription factor 4)
- EDC3 (enhancer of mRNA decapping 3)
- EIF2S1 (eukaryotic translation initiation factor 2 subunit alpha)
- EIF4ENIF1 (eukaryotic translation initiation factor 4E nuclear import factor 1)
- FARP2 (FERM, ARH/RhoGEF and pleckstrin domain protein 2)
- FITM1 (fat storage inducing transmembrane protein 1)
- FITM2 (fat storage inducing transmembrane protein 2)
- FLII (FLII actin remodeling protein)
- FMR1 (fragile X messenger ribonucleoprotein 1)
- FXR1 (FMR1 autosomal homolog 1)
- G3BP1 (G3BP stress granule assembly factor 1)
- G3BP2 (G3BP stress granule assembly factor 2)
- GOLGA2 (golgin A2)
- GOLGA6A (golgin A6 family member A)
- GOLGA6B (golgin A6 family member B)
- GOLGA6C (golgin A6 family member C)
- GOLGA8A (golgin A8 family member A)
- GOLGA8CP (golgin A8 family member C, pseudogene)
- GOLGA8DP (golgin A8 family member D, pseudogene)
- GOLGA8G (golgin A8 family member G)
- GOLGA8H (golgin A8 family member H)
- GOLGA8IP (golgin A8 family member I, pseudogene)
- GOLGA8J (golgin A8 family member J)
- GOLGA8K (golgin A8 family member K)
- GOLGA8M (golgin A8 family member M)
- GOLGA8N (golgin A8 family member N)
- GOLGA8O (golgin A8 family member O)
- GOLGA8Q (golgin A8 family member Q)
- GOLGA8S (golgin A8 family member S)
- GOLGA8T (golgin A8 family member T)
- GRB7 (growth factor receptor bound protein 7)
- HAUS1 (HAUS augmin like complex subunit 1)
- HAUS2 (HAUS augmin like complex subunit 2)
- HAUS3 (HAUS augmin like complex subunit 3)
- HAUS4 (HAUS augmin like complex subunit 4)
- HAUS5 (HAUS augmin like complex subunit 5)
- HAUS6 (HAUS augmin like complex subunit 6)
- HAUS7 (HAUS augmin like complex subunit 7)
- HAUS8 (HAUS augmin like complex subunit 8)
- HDAC3 (histone deacetylase 3)
- INO80 (INO80 complex ATPase subunit)
- KASH5 (KASH domain containing 5)
- KLHL41 (kelch like family member 41)
- LDAF1 (lipid droplet assembly factor 1)
- LIMD1 (LIM domain containing 1)
- LMOD1 (leiomodin 1)
- LMOD2 (leiomodin 2)
- LMOD3 (leiomodin 3)
- LSM14A (LSM14A mRNA processing body assembly factor)
- LSM3 (LSM3 homolog, U6 small nuclear RNA and mRNA degradation associated)
- LSM4 (LSM4 homolog, U6 small nuclear RNA and mRNA degradation associated)
- MAPRE1 (microtubule associated protein RP/EB family member 1)
- MAPRE2 (microtubule associated protein RP/EB family member 2)
- MAPRE3 (microtubule associated protein RP/EB family member 3)
- MAPT (microtubule associated protein tau)
- MCIDAS (multiciliate differentiation and DNA synthesis associated cell cycle protein)
- MIS12 (MIS12 kinetochore complex component)
- MRPL22 (mitochondrial ribosomal protein L22)
- MYH6 (myosin heavy chain 6)
- MYL9 (myosin light chain 9)
- MYOZ1 (myozenin 1)
- NCOR1 (nuclear receptor corepressor 1)
- NEK2 (NIMA related kinase 2)
- NEK6 (NIMA related kinase 6)
- NEK7 (NIMA related kinase 7)
- NPC1 (NPC intracellular cholesterol transporter 1)
- NPM1 (nucleophosmin 1)
- NUP62 (nucleoporin 62)
- OGFOD1 (2-oxoglutarate and iron dependent oxygenase domain containing 1)
- PATL1 (PAT1 homolog 1, processing body mRNA decay factor)
- PATL2 (PAT1 homolog 2)
- PGM5 (phosphoglucomutase 5)
- PLA2G4C (phospholipase A2 group IVC)
- PRRC2C (proline rich coiled-coil 2C)
- RBM14 (RNA binding motif protein 14)
- RC3H1 (ring finger and CCCH-type domains 1)
- RCC1 (regulator of chromosome condensation 1)
- RNF213 (ring finger protein 213)
- RPS23 (ribosomal protein S23)
- RPS3 (ribosomal protein S3)
- SAC3D1 (SAC3 domain containing 1)
- SFI1 (SFI1 centrin binding protein)
- SH3PXD2B (SH3 and PX domains 2B)
- SMIM22 (small integral membrane protein 22)
- SQLE (squalene epoxidase)
- STARD9 (StAR related lipid transfer domain containing 9)
- TIA1 (TIA1 cytotoxic granule associated RNA binding protein)
- TMOD1 (tropomodulin 1)
- TMOD2 (tropomodulin 2)
- TMOD3 (tropomodulin 3)
- TMOD4 (tropomodulin 4)
- TNKS (tankyrase)
- TUBGCP2 (tubulin gamma complex component 2)
- TUBGCP3 (tubulin gamma complex component 3)
- TUBGCP4 (tubulin gamma complex component 4)
- TUBGCP5 (tubulin gamma complex component 5)
- TUBGCP6 (tubulin gamma complex component 6)
- UBAP2L (ubiquitin associated protein 2 like)
- VCX (variable charge X-linked)
- YTHDF1 (YTH N6-methyladenosine RNA binding protein F1)
- YTHDF2 (YTH N6-methyladenosine RNA binding protein F2)
- YTHDF3 (YTH N6-methyladenosine RNA binding protein F3)
- ZAR1 (zygote arrest 1)
- ZFYVE1 (zinc finger FYVE-type containing 1)

Link: http://amigo.geneontology.org/amigo/term/GO_0140694
